# autosomal recessive intellectual developmental disorder 65

Organism: Xenopus tropicalis
Source: Alliance of Genome Resources disease annotations
Evidence codes: IEA electronic annotation

An autosomal recessive intellectual developmental disorder that has material basis in homozygous or compound heterozygous mutation in the KDM5B gene on chromosome 1q32.

Associated genes (1):
- kdm5b (lysine demethylase 5B): implicated via orthology, IEA based on KDM5B (Hsa)

Identifier: DOID:0081226
Synonyms: INTELLECTUAL DISABILITY, AUTOSOMAL RECESSIVE 65; KDM5B-related condition; KDM5B-RELATED DISORDERS; Mental Retardation, Autosomal Recessive 65; MRT65
Parent terms: is a autosomal recessive intellectual developmental disorder
